Familial Periodic Paralysis
Homo sapiens, Enrichr library DisGeNET

Set type: genes associated with a disease
Resource: https://www.disgenet.org

Genes (14):
CACNA1C, CLDN19, HLA-DRB1, KCNA3, KCNA5, KCNE3, KCNJ18, KCNJ2, MB, PRKAA1, PRKAA2, PRKAB1, RYR1, SCN4A
